# YOD1 human tf ARCHS4 coexpression

Organism: Homo sapiens
Source: Enrichr library ARCHS4 TFs Coexp
Set type: genes whose expression correlates most with the named gene across public RNA-seq samples
Resource: http://amp.pharm.mssm.edu/archs4

Genes (299):
PRKCB, MKRN1, DOCK5, DPYD, MCL1, UTRN, E2F6, YBX3, ASCC2, SMG1P1, CPED1, FBXO7, ZDHHC4P1, MED13L, SMG1P2, RP11-598P20.3, CDYL, RESF1, NIBAN1, MIER3, FBXO9, ATM, GPX6, AHNAK, CR1,
MPP1, MACF1, RNF213, OSBP2, PLEKHF2, RBM33, IQGAP1, AKAP13, ERBIN, LRRC59, WDR26, GPCPD1, FECH, JAK2, ERMAP, KLF3, RP11-802O23.4, RP11-437B10.1, KDM7A, FYB1, ATP11B, CR1L, JMJD1C, GMPR, SHOC1,
CCNC, MBTD1, PIP4K2A, SEPTIN14P19, LY75-CD302, AGGF1P8, AP000769.1, TRIP12, ANK1, HAUS6, OMA1, FGL2, CFLAR, GVINP1, MBNL3, IGLV8-61, CEP192, RASSF2, APAF1, C12orf42, GLRX5, MORC3, PTPRC, ITGA4, GYPA,
PLXNC1, TMCC2, COMMD2, UBR2, WDR11, GSPT1, EPB42, BCL2L1, TUT7, SETX, HERC1, STRADB, RBBP8P1, SPATA20P1, MED13, ABCB10P4, FBXO22, VCPIP1, CCDC91, CLK1, HELQ, ATAD2B, LRRK2, DIAPH1, USP12,
DMAC2L, SSH2, ALDH1A2, NSUN3, SETDB2, USP24, MCTP2, RNF169, RAP2C, PPM1A, BOD1L1, DDX60L, AC017035.2, MAP2K4P1, HSF2, XPO1, MXI1, SP3, CYBB, GOLGA5P1, MBNL1, KY, NIN, NIPBL, BNIP3L,
TOMM20, ZC3H11A, TRIM10, HBG2, TCP11L2, ALAS2, KDM6A, SMCHD1, SEPTIN14P8, CTB-133G6.1, MARF1, INSYN2B, ARHGAP26, NUFIP2, GYPB, RPS6P16, XK, ZNF830, RIPOR2, PSME4, RP11-274B21.1, LYST, DDX3X, PICALM, LNPEP,
ZNF721, RP3-391O22.1, UBE2O, TRANK1, MIMS2, ADIPOR1, XRN1, DYRK1A, SEPTIN14P2, VPS13C, IFIT1B, USP34, MTND5P24, PUS7L, FOXO4, NUDT4B, TAL1, USP15, KMO, STRN, SMG1, MAP3K1, EEF1DP5, KRT8P33, GYPC,
RBM38, TENT5C, PTPN18, ROCK1, TMEM154, AHSP, NUDT4P2, FCGR2C, CTD-2207O23.3, HBBP1, PARP14, LPIN2, AC011816.1, PABIR2, ARID4B, RP11-686D22.10, JAML, RIOK3, IGF2R, STARD5, HEMGN, TMEM14EP, PTAR1, AGO4, OR2W3,
SORL1, TLR1, TLR8, MXD1, ZFX, SESN3, EXOC8, DCAF12, SLC25A37, SIAH2, MAPK1, POM121L4P, RELL1, ARHGAP24, SP110, EPB41, BRWD3, PCF11, ADCY10P1, MNDA, PPP3R1, DOCK2, MAP3K2, MARCHF8, CPEB4,
RNF149, NCOA4, KAT6A, AC019181.3, ANKRD44, UHRF2, NLRC3, DEK, SNCA, EFCAB10, CYLD, DOCK11, RAB5CP1, ADAM28, CHD1, PIKFYVE, STK4, PARP8, AHCTF1, MYLIP, IGLJ2, DOCK8, SDE2, BLTP1, CHD2,
RGS2, PTPRJ, RASA2, KAT2B, JAK1, C9orf78, KRT8P31, ATP6V1C1, SAMD9, ACAP2, MYCBP2, PRAMENP, ZNF749, CATSPERE, PIM1, TBCEL, TRIM58, E2F2, CDC37L1, RPRD1B, ZDHHC20, RP11-814E24.3, TSPO2, GPR146, RICTOR,
XPO7, BMP2K, TRAK2, RNF11, RNF10, FOXO3, MAP4K5, BIRC6, EPSTI1, ATP5MC2P3, ITSN2, EIF2AK1, NUP153, CDKN1B, STXBP5, AC096921.2, CDK8, TLR6, GNA13, RP11-404P21.9, BACH1, RP11-632K20.7, WNK1, BPGM
